Organism: Rattus norvegicus
Source: miEAA, GO Annotations indirect mature

microRNAs (10):
rno-miR-192-5p, rno-miR-141-3p, rno-miR-9a-5p, rno-miR-146a-5p, rno-miR-200b-3p, rno-miR-200a-3p, rno-miR-429, rno-miR-29b-3p, rno-miR-215, rno-miR-200c-3p

microRNA set: positive regulation of canonical Wnt signaling pathway (GO:0090263)
